Organism: Gallus gallus
Source: Gene Ontology annotations
Aspect: cellular component
Evidence codes: IBA biological aspect of ancestor; IEA electronic annotation; ISS sequence or structural similarity

Genes annotated directly (3):
- CAPN3 (calpain 3): located in, ISS
- COL6A1 (collagen type VI alpha 1 chain): is active in, IEA
- MYL2 (myosin, light chain 2, regulatory, cardiac, slow): is active in, IBA | located in, IEA

Genes annotated directly: located in, IEA (24):
MYH1C, VCL, MYH15, LMOD1, A0A1D5PWK8, MYH7B, NRAP, MYL1, DMD, KCNJ8, ABLIM2, MYOD1, LMOD2, P13538, SCO2, TMOD1, MYH1F, LRRC10, ABRA, P29616, MYH1B, MYH11, ANKRD1, CALD1

Genes annotated directly: is active in, IBA (4):
P02610, TWF2, MYL9, MYL12B

Further genes annotated to more specific terms (127):
TNNC1, GGPS1, MYOM3, MTM1, CTNNB1, SMPX, ACTN2, PDLIM3, MYL4, SPTAN1, JPH1, KCNN1, CSRP3, ATP2B4, A0A8V0XSA0, DES, MYH7, A0A8V0YZ16, MYBPC3, MURC, JUP, ARF1, SIMC1, CACNA1D, TUFT1,
A0A8V0ZKV7, MYBPHL, MTMR12, FHL2, LRRC39, ATP2A1, LOC101748756, MYOZ2, ACTN1, CAPZB, REM1, SMN, TCAP, MYOZ1, TNNI2, KCNN3, KAT2B, C10orf71, MYL3, MYOM2, OBSCN, KRT24, PARVB, LDB3, STUB1,
TNNI3, ACTA1, HSPB1, LMOD3, SYNPO2, PPP1R12B, TRIM32, SYNM, A0A8V0ZUU8, NEBL, SYNE2, HOMER1, FHL3, RYR3, ACTC1, PARVA, SYNPO, SYNPO2L, UNC45B, MMP2, A0A8V0XZS0, FXR1, MYO7L2, FRG1BP, KCNN2,
A0A3Q2TXK2, NBR1, TNNI1, CACNA1S, BAG3, PDLIM4, CAPZA2, NEXN, IGFN1, CASQ2, PPP2R5A, TNNC2, MYBPC2, SPTBN1, PYROXD1, ILK, NEB, CALM1, CSRP1, ACTN4, TMOD2, MYOM1, PGM5, TNNT3, FBP2,
DNAJB4, TXLNB, SQSTM1, PDLIM7, PDLIM5, NOS1, A0A8V0YA44, TNNT2, BBS5, NOS1AP, PPP1R12A, DNAJB6, KLHL40, CRYAB, A0A8V0Z3T2, DST, TRIM63, CAPZA1, BMP10, SVIL, RHOG2, DCTN4, A0A8V0Y055, PALLD, MYPN,
PDLIM1, RYR2

GO term: myofibril
The contractile element of skeletal and cardiac muscle; a long, highly organized bundle of actin, myosin, and other proteins that contracts by a sliding filament mechanism.
Identifier: GO:0030016
Parent terms: is a contractile muscle fiber
Child terms with annotated genes: sarcomere (135); myofilament (16); costamere (10); cardiac myofibril (4); skeletal muscle myofibril (1)
